microRNA set: chr4 113106863 113152362
Species: Homo sapiens
Database: miEAA, miRBase Cluster precursor

microRNAs (2):
- hsa-mir-8082
- hsa-mir-1243
